Organism: Homo sapiens
Source: ChEA3 tissue library, cervix
Content: genes co-expressed with the factor in samples of this tissue

Co-expressed genes (300):
CLEC14A, OR4A40P, RHOXF1P2, IGKV1D-8, REM1, OR3A1, TGM3, RP11-32B5.2, ENPP7P14, RP11-1281K21.2, OR3A2, OR8B8, IGLV3-12, TRAJ53, ADAM6, IGKV1D-13, OR8B1P, IGLV4-60, OR5H8, RP11-241I20.5, XXBAC-B33L19.15, RP11-143N13.3, CTD-2007N20.1, IGKV6-21, RP11-1396O13.1,
RP11-583F24.7, HMGN2P30, FOXI2, CYP2G2P, TRPV5, OR8B6P, RP11-98F19.1, FAM74A3, RP1-20N18.10, TRAV8-3, MUC5B, GOLGA2P2Y, OR5H6, DEFA5, RP11-569D9.5, DBH, AC104389.32, GHRHR, DCDC2C, OR1D4, IGKV1-17, MOXD2P, SPNS3, BEND3P2, NKX2-2,
CTB-161M19.2, BLK, AC011295.1, OR8B10P, AC006115.6, HMGN2P47, RP11-335G20.7, GSTM5P1, ENPP7P5, COX7BP2, NUTF2P3, AC073464.7, HMGN2P20, AC125634.1, DGKK, LSM1P1, OR2A42, GUSBP6, RP11-576N17.3, R3HDM2P1, AKR1C8, IGHD, OR8B12, RP11-466P24.5, RP11-727A23.8,
RP11-192I24.1, IGHV3-75, ECSCR, IGHEP2, IGKV1-6, NOS2, DPPA3P3, FAM25C, RP11-218C23.1, OR8J2, TRAJ54, OR7E66P, IGF2, AC007677.2, OR7E12P, ST13P10, AC007389.1, RP11-656G20.1, CTC-352P4.1, OR5BC1P, RP11-815I9.3, IGKV1-35, IGKV3D-15, IGKV1-16, HMGB3P20,
RP11-351O2.2, TMEM229A, RP11-481N16.1, VWF, RP11-464D20.2, SPATA31C2, OR7E106P, CR392000.1, RP11-57A19.6, RP11-231I13.2, IGKV1-12, NR2E3, RP3-511B24.5, LSP1P2, CTC-312O10.2, FLRT1, PRR13P1, NDRG2, OR2AT1P, RP4-803A2.2, HHATL, RP11-294C11.3, IGKV2-30, CALML3, IGKJ3,
HNRNPA1P29, IGKC, AC007237.2, KRT18P57, MRPS6P2, OR5H4P, AC007283.4, DIP2C-AS1, VWFP1, TEX12, TPTE2, GASK1A, SLIT3, IGKV3-7, AC007228.8, OR10G2, AC087499.9, AC093063.2, GLYATL1P1, RPL23AP49, AC018804.6, NUTM2B, PI16, GPR55, RP11-100G15.12,
ROBO4, TRBV6-5, RP11-475I24.9, VN1R34P, RP11-572F4.1, RP11-294C11.9, C3orf85, TFF3, CLCA4, RP11-241F15.7, CHFR, RP11-58C22.1, CTD-2207L17.1, IGHE, MYL9, RP11-132M7.2, RHOXF1P1, OR51B5, KDM4E, LRRC9, TRIOBP, FEZF2, CKS1BP7, NIPA2P1, ELN,
SBSN, ZNF423, NXF4, ENPP7P2, CICP4, RASA4CP, RP13-644M16.4, RPL23AP52, OR2U1P, KLK13, RP11-157L3.6, LILRP2, TCL1B, OR2A9P, FAM135B, BMP8A, HNRNPA1P76, BTG1P1, IGKV1-27, CLEC3B, RP1-37N7.6, HSFY2, AC007327.6, BLID, OR51C1,
LTF, RP11-502M1.1, RP11-506K19.1, MYH11, RP5-877J2.1, CASQ2, TPBGL, FOXS1, OR5G3, FIGNL2, RP11-231C14.6, C3orf80, KRTAP7-1, FER1L6, SIGLEC17P, CD27, GRIFIN, VN1R40P, RP1-302G2.5, RP4-809F18.1, MS4A15, MRAP, ALDH3B2, PRAC2, SEC16B,
KRT6C, RP11-392E22.5, KRT13, RP11-17M15.2, LCE3A, PRICKLE2, AF011889.5, SYNPR, HMGB1P35, CCND2P1, SEMA6A, LRCOL1, CYP4A11, ATE1OSP, RFX4, MYBPC1, APOD, PDE4DIPP4, RP11-613H2.1, LINC02881, RP1-27C22.1, RP11-322N21.2, RASA4DP, RP13-726E6.2, KRT78,
ACTG2, NUP210P3, RP11-686G8.1, PODN, CLCP1, AC213203.1, PGR, WFIKKN2, RP11-807E13.2, RP11-388E23.3, CROCC2, CILP, TSSK1B, PARP4P3, FAM238A, OR5AH1P, RP11-1036E20.7, PDPK1, ANKFN1, ECRG4, SPATA20P1, IGSF22, TMEM191B, CRNN, ADAMTS17,
YWHAEP7, DIRC3, RP11-144C15.1, CTB-16J4.1, RAB40AL, IGHJ6, RPL21P109, RP11-74M13.5, RP11-179A10.3, HCG22, RP11-955H22.2, DES, AC130709.1, RP11-403P17.5, SMIM35, GPR146, FXYD6, AC144568.4, RPS21P4, ENO4, ADGRF5, RNY4P13, DSG1, AC131097.4, SPDYE15

Transcription factor: RXRG (retinoid X receptor gamma)
